C10 (homobivalent 4-aminoquinoline)
Homo sapiens, Probes & Drugs

Targets (5):
- ADRA2A (adrenoceptor alpha 2A): allosteric modulator; biochemical pActivity 7.5
- KCNN1 (potassium calcium-activated channel subfamily N member 1): cellular pActivity 5.36
- KCNN3 (potassium calcium-activated channel subfamily N member 3): cellular pActivity 5.36
- KCNN2 (potassium calcium-activated channel subfamily N member 2): cellular pActivity 5.36
- ACHE (acetylcholinesterase (Yt blood group)): biochemical pActivity 6.32
